# atrioventricular canal development

Organism: Macaca mulatta
Source: Gene Ontology annotations
Aspect: biological process
Evidence codes: IEA electronic annotation

The progression of the atrioventricular canal over time, from its formation to the mature structure. The atrioventricular canal is the part of the heart connecting the atrium to the cardiac ventricle.

Genes annotated directly: involved in, IEA (7):
RBPJ, TBX3, TBX20, GATA4, TBX2, PTPN11, HAS2

Further genes annotated to more specific terms (2):
ENG BMP2

Identifier: GO:0036302
Parent terms: is a animal gross anatomical part developmental process; part of heart development
Child terms with annotated genes: atrioventricular canal morphogenesis (4)
